Organism: Mus musculus
Source: MSigDB 2026.2.Mm, GO biological process

Members (56):
Abcc1, Abcc5, Abcd4, Abcg2, Abcg3, Afm, Amn, Amn1, Apoa1, Cblif, Cd320, Cubn, Folr1, Folr2, Gc, Lmbrd1, Lrp2, Npc1l1, Rbp4, Rtbdn, Scarb1, Selenon, Slc19a1, Slc19a2, Slc19a3,
Slc22a1, Slc22a14, Slc22a2, Slc23a1, Slc23a2, Slc25a19, Slc25a32, Slc27a1, Slc2a1, Slc2a10, Slc2a2, Slc2a3, Slc2a4, Slc2a5, Slc2a7, Slc2a8, Slc2a9, Slc35f3, Slc44a4, Slc46a1, Slc47a1, Slc47a2, Slc49a4, Slc52a2, Slc52a3,
Slc5a6, Slco5a1, Stra6l, Tcn2, Tmem237, Ttpa

Set: GOBP_VITAMIN_TRANSPORT
vitamin transport
Exact source: GO:0051180
